Hepatitis C virus (isolate India): curated Gene Ontology annotations
Source: UniProt-GOA
Evidence codes: ISS sequence or structural similarity

ATP hydrolysis activity (molecular function, GO:0016887)
- Q913D4 (Genome polyprotein): enables, ISS

ribonucleoside triphosphate phosphatase activity (molecular function, GO:0017111)
- Q913D4: enables, ISS

host cell cytoplasm (cellular component, GO:0030430)
- Q913D4: located in, ISS

host cell endoplasmic reticulum membrane (cellular component, GO:0044167)
- Q913D4: located in, ISS

host cell lipid droplet (cellular component, GO:0044186)
- Q913D4: located in, ISS

host cell mitochondrial membrane (cellular component, GO:0044191)
- Q913D4: located in, ISS

host cell mitochondrion (cellular component, GO:0033650)
- Q913D4: located in, ISS

host cell nucleus (cellular component, GO:0042025)
- Q913D4: located in, ISS

host cell plasma membrane (cellular component, GO:0020002)
- Q913D4: located in, ISS
